L-aspartate biosynthetic process
Xenopus tropicalis, Gene Ontology annotations

The chemical reactions and pathways resulting in the formation of aspartate, the anion derived from aspartic acid, 2-aminobutanedioic acid.

Identifier: GO:0006532
Synonyms: aspartate anabolism; aspartate biosynthesis; aspartate formation; aspartate synthesis
Parent terms: is a aspartate metabolic process; is a aspartate family amino acid biosynthetic process; is a dicarboxylic acid biosynthetic process
Aspect: biological process
Evidence codes: IBA biological aspect of ancestor

Genes annotated directly (1):
- got1 (glutamic-oxaloacetic transaminase 1): involved in, IBA
